Organism: Mus musculus
Source: miEAA, GO Annotations indirect mature

microRNAs (128):
mmu-let-7b-5p mmu-let-7c-5p mmu-miR-106b-5p mmu-miR-1187 mmu-miR-1192 mmu-miR-122-5p mmu-miR-124-3p mmu-miR-124-5p mmu-miR-1264-3p mmu-miR-126a-5p mmu-miR-129-5p mmu-miR-145a-5p mmu-miR-145b mmu-miR-146a-5p mmu-miR-146b-5p mmu-miR-148a-3p mmu-miR-149-5p mmu-miR-15a-5p mmu-miR-16-5p mmu-miR-17-5p mmu-miR-181a-5p mmu-miR-185-5p mmu-miR-1896 mmu-miR-1897-5p mmu-miR-1904
mmu-miR-190a-5p mmu-miR-1912-3p mmu-miR-1929-5p mmu-miR-195a-5p mmu-miR-1962 mmu-miR-19b-3p mmu-miR-200a-3p mmu-miR-200b-3p mmu-miR-202-3p mmu-miR-202-5p mmu-miR-203-5p mmu-miR-204-5p mmu-miR-20a-5p mmu-miR-210-3p mmu-miR-215-5p mmu-miR-23b-3p mmu-miR-24-3p mmu-miR-26a-5p mmu-miR-27a-3p mmu-miR-27b-3p mmu-miR-29b-3p mmu-miR-301b-3p mmu-miR-3065-5p mmu-miR-3067-5p mmu-miR-3082-5p
mmu-miR-3098-3p mmu-miR-30e-5p mmu-miR-3105-3p mmu-miR-324-3p mmu-miR-329-3p mmu-miR-335-3p mmu-miR-340-5p mmu-miR-343 mmu-miR-344d-3p mmu-miR-344e-3p mmu-miR-344g-3p mmu-miR-3470a mmu-miR-3473c mmu-miR-34a-5p mmu-miR-34b-3p mmu-miR-3572-3p mmu-miR-362-3p mmu-miR-362-5p mmu-miR-369-3p mmu-miR-374b-5p mmu-miR-378b mmu-miR-3963 mmu-miR-410-3p mmu-miR-425-5p mmu-miR-429-3p
mmu-miR-434-3p mmu-miR-449a-5p mmu-miR-451a mmu-miR-466a-5p mmu-miR-466b-3p mmu-miR-466c-3p mmu-miR-466d-5p mmu-miR-466e-5p mmu-miR-466f-3p mmu-miR-466i-3p mmu-miR-466i-5p mmu-miR-466k mmu-miR-466l-5p mmu-miR-466p-3p mmu-miR-466p-5p mmu-miR-466q mmu-miR-467f mmu-miR-471-5p mmu-miR-485-5p mmu-miR-495-3p mmu-miR-497a-5p mmu-miR-501-5p mmu-miR-503-5p mmu-miR-5119 mmu-miR-541-5p
mmu-miR-592-5p mmu-miR-669a-3-3p mmu-miR-669a-3p mmu-miR-669c-3p mmu-miR-669n mmu-miR-669o-3p mmu-miR-671-3p mmu-miR-680 mmu-miR-687 mmu-miR-690 mmu-miR-6927-3p mmu-miR-6945-3p mmu-miR-6951-5p mmu-miR-7013-3p mmu-miR-7026-5p mmu-miR-7035-3p mmu-miR-7042-3p mmu-miR-709 mmu-miR-712-5p mmu-miR-7217-5p mmu-miR-7233-3p mmu-miR-758-3p mmu-miR-760-3p mmu-miR-7648-5p mmu-miR-7b-5p
mmu-miR-879-5p mmu-miR-9-5p mmu-miR-98-5p

microRNA set: branching involved in ureteric bud morphogenesis (GO:0001658)
